Foxk1 (forkhead box K1)
Mus musculus, DoRothEA, low-confidence levels D and E

Confidence scale: A (highest, curated) to E (lowest, predicted from motifs or co-expression)

Confidence D, positive mode of regulation (80):
Acad8 Akirin2 Alg3 Arid5b Arrdc3 Atp5pf Bach2 Bahcc1 Bcl2l11 Cald1 Cic Cited2 Clp1 Cnpy2 Coq8a Creb3l4 Crebrf Csde1 Dnajb12 Dnajb6 Dus3l Ears2 Elf2 Esyt1 Etv1
Eya3 Faf1 Fuz Gpbp1l1 Gpr146 Hbp1 Hoxa9 Hoxb6 Hoxc4 Hspa9 Igflr1 Isy1 Kdm6a Klhl24 Map1lc3b Mcm2 Mnt Mxd4 Nek7 Nfib Nr1d1 Pik3ip1 Pkn2 Pnrc1 Polr2k
Polr3e Rnf44 Rpa3 Rpl22 Sap30 Slc1a5 Smarcad1 Snord118 Stag2 Stk11 Supv3l1 Taf12 Tcp11l2 Tfap4 Tfdp2 Tia1 Tipin Tle3 Tti2 Ubald2 Ubb Ube2b Ubfd1 Wdr4 Wdr74
Xrn1 Zcchc8 Zfp383 Zfp608 Zfp647
